# SDHB

Organism: Homo sapiens
Source: Enrichr library BioPlex 2017
Set type: proteins that physically interact with the named protein or belong to its complex
Resource: http://bioplex.hms.harvard.edu/

Genes (17):
- ACAD11 (acyl-CoA dehydrogenase family member 11)
- ACSF3 (acyl-CoA synthetase family member 3)
- CLPX (caseinolytic mitochondrial matrix peptidase chaperone subunit X)
- D2HGDH (D-2-hydroxyglutarate dehydrogenase)
- HARS2 (histidyl-tRNA synthetase 2, mitochondrial)
- LARS2 (leucyl-tRNA synthetase 2, mitochondrial)
- MMADHC (metabolism of cobalamin associated D)
- NDUFAB1 (NADH:ubiquinone oxidoreductase subunit AB1)
- NIPSNAP3A (nipsnap homolog 3A)
- PDPR (pyruvate dehydrogenase phosphatase regulatory subunit)
- POLG (DNA polymerase gamma, catalytic subunit)
- PREPL (prolyl endopeptidase like)
- RSAD1 (radical S-adenosyl methionine domain containing 1)
- SDHA (succinate dehydrogenase complex flavoprotein subunit A)
- SDHAF3 (succinate dehydrogenase complex assembly factor 3)
- SIRT3 (sirtuin 3)
- TOP3A (DNA topoisomerase III alpha)
